Organism: Candida parapsilosis CDC317
Source: Gene Ontology annotations
Aspect: biological process
Evidence codes: IEA electronic annotation

Genes annotated directly: acts upstream of or within, IEA (8):
- RAD50 (MRX complex DNA-binding subunit)
- DNA2 (bifunctional ATP-dependent DNA helicase/ssDNA endodeoxyribonuclease)
- MPH1 (3'-5' DNA helicase)
- CSM3 (Csm3p)
- MMS22 (Mms22p)
- CPAR2_206520 (uncharacterized protein)
- CPAR2_603660 (uncharacterized protein)
- CAS1 (ATP-dependent DNA helicase)

Further genes annotated to more specific terms (6):
RPN10 PIF1 CPAR2_405610 CAC2 RAD51 SMT3

GO term: replication fork processing
The process in which a DNA replication fork that has stalled is restored to a functional state and replication is restarted. The stalling may be due to DNA damage, DNA secondary structure, bound proteins, dNTP shortage, or other causes.
Identifier: GO:0031297
Synonyms: collapsed replication fork processing; recovery from replication fork arrest; recovery from replication fork stalling
Parent terms: is a DNA-templated DNA replication maintenance of fidelity
Child terms with annotated genes: replication fork reversal (1); stalled replication fork localization to nuclear periphery (5); mitotic recombination-dependent replication fork processing (8)
